Oligodendrocyte precursor cell, Brain
Homo sapiens, CellMarker 2.0

Cell Ontology: CL:0002453
Papers: A survey of human brain transcriptome diversity at the single cell level. Proceedings of the National Academy of Sciences of the United States of America 2015 (PMID 26060301) | A single-cell atlas of entorhinal cortex from individuals with Alzheimer's disease reveals cell-type-specific gene expression regulation. Nature neuroscience 2019 (PMID 31768052) | Single-Cell Analyses Identify Brain Mural Cells Expressing CD19 as Potential Off-Tumor Targets for CAR-T Immunotherapies. Cell 2020 (PMID 32961131) | Molecular characterization of selectively vulnerable neurons in Alzheimer's disease. Nature neuroscience 2021 (PMID 33432193) | Altered oligodendroglia and astroglia in chronic traumatic encephalopathy. Acta neuropathologica 2021 (PMID 34019156) | Chronic stress disrupts the homeostasis and progeny progression of oligodendroglial lineage cells, associating immune oligodendrocytes with prefrontal cortex hypomyelination. Molecular psychiatry 2022 (PMID 35301426)
Tissue: Brain
Condition: normal

Marker genes (13):
- DSCAM (DS cell adhesion molecule): experiment (PMID 35301426)
- OLIG1 (oligodendrocyte transcription factor 1): experiment (PMID 35301426)
- LHFPL3 (LHFPL tetraspan subfamily member 3): single-cell sequencing (PMID 26060301)
- PDGFR α: experiment (PMID 34019156)
- CSPG4 (chondroitin sulfate proteoglycan 4): experiment (PMID 35301426)
- VCAN (versican): experiment (PMID 34019156, 35301426)
- SOX10 (SRY-box transcription factor 10): experiment (PMID 32961131, 33432193)
- PDGFRA (platelet derived growth factor receptor alpha): experiment (PMID 32961131, 33432193, 35301426); single-cell sequencing (PMID 26060301)
- OLIG2 (oligodendrocyte transcription factor 2): experiment (PMID 35301426)
- PCDH15 (protocadherin related 15): experiment (PMID 31768052, 35301426); single-cell sequencing (PMID 26060301)
- MEGF11 (multiple EGF like domains 11): experiment (PMID 31768052); single-cell sequencing (PMID 26060301)
- PMP2 (peripheral myelin protein 2): experiment (PMID 32961131)
- SOX6 (SRY-box transcription factor 6): experiment (PMID 35301426)
